# histone H3K4 dimethyltransferase activity (GO:0140946)

Organism: Homo sapiens
Source: miEAA, GO Annotations indirect mature

microRNAs (12):
hsa-miR-10b-5p, hsa-miR-155-5p, hsa-miR-192-5p, hsa-miR-196b-5p, hsa-miR-203a-3p, hsa-miR-203b-3p, hsa-miR-21-5p, hsa-miR-301a-3p, hsa-miR-375-3p, hsa-miR-4635, hsa-miR-526b-5p, hsa-miR-7158-3p
